Gene list: Powassan virus anchored core protein C
Species: Homo sapiens
Database: Enrichr library Virus-Host PPI P-HIPSTer 2020
Set type: human proteins that interact, or are predicted to interact, with a virus or viral protein
Resource: http://phipster.org/

Genes (29):
- YWHAE (tyrosine 3-monooxygenase/tryptophan 5-monooxygenase activation protein epsilon)
- CDK2 (cyclin dependent kinase 2)
- GSK3B (glycogen synthase kinase 3 beta)
- STAT3 (signal transducer and activator of transcription 3)
- CTNNB1 (catenin beta 1)
- CSNK2A1 (casein kinase 2 alpha 1)
- YWHAQ (tyrosine 3-monooxygenase/tryptophan 5-monooxygenase activation protein theta)
- BAG3 (BAG cochaperone 3)
- NCOR1 (nuclear receptor corepressor 1)
- HSPA4 (heat shock protein family A (Hsp70) member 4)
- GRB2 (growth factor receptor bound protein 2)
- YWHAZ (tyrosine 3-monooxygenase/tryptophan 5-monooxygenase activation protein zeta)
- SFN (stratifin)
- PSMD1 (proteasome 26S subunit, non-ATPase 1)
- YWHAG (tyrosine 3-monooxygenase/tryptophan 5-monooxygenase activation protein gamma)
- MSN (moesin)
- SNX6 (sorting nexin 6)
- RPL13 (ribosomal protein L13)
- APP (amyloid beta precursor protein)
- YWHAB (tyrosine 3-monooxygenase/tryptophan 5-monooxygenase activation protein beta)
- YWHAH (tyrosine 3-monooxygenase/tryptophan 5-monooxygenase activation protein eta)
- ZNF263 (zinc finger protein 263)
- VARS1 (valyl-tRNA synthetase 1)
- PIK3R1 (phosphoinositide-3-kinase regulatory subunit 1)
- ARHGEF4 (Rho guanine nucleotide exchange factor 4)
- CBL (Cbl proto-oncogene)
- SRC (SRC proto-oncogene, non-receptor tyrosine kinase)
- CUL1 (cullin 1)
- ESR1 (estrogen receptor 1)
